Organism: Homo sapiens
Source: Harmonizome dataset Pathway Commons Protein-Protein Interactions
Set type: interacting protein
Association: protein-protein associations from low-throughput or high-throughput protein-protein interaction data
Measurement: association by data aggregation

Genes (1009):
AARS1 ABCE1 ABI1 ABR ACAP2 ACAT1 ACO2 ACP1 ACSF2 ACSM3 ACTA1 ACTC1 ACTN4 ACTR2 ACTR3 ADAMTSL4 ADRM1 AFDN AGFG1 AGK AIMP2 AK2 AKR7A2 ALDH18A1 ANAPC7
ANKFY1 ANKHD1 ANKRD17 ANXA1 ANXA2 ANXA6 ANXA9 AP1S1 AP2A1 AP2A2 AP2B1 AP2M1 AP2S1 AP3B1 AP3D1 AP3M1 AP3S1 APAF1 APOE APPL2 APRT ARAF ARAP3 ARCN1 ARF5
ARF6 ARFGEF1 ARFGEF2 ARFRP1 ARHGAP1 ARHGAP17 ARHGAP18 ARHGAP8 ARHGEF1 ARHGEF10L ARHGEF2 ARHGEF26 ARL15 ARL2 ARL5A ARL6IP1 ARL8B ARPC3 ARPC4 ASNS ATAD3A ATG3 ATP5F1A ATP5F1B ATP5ME
ATP5PO ATP6V0C ATP6V1A ATP6V1B2 ATP6V1C2 ATP6V1D ATP6V1E1 ATP6V1H ATR ATXN2L BAIAP2 BCAP31 BFAR BIN1 BLOC1S1 BLOC1S2 BLOC1S4 BLVRB BNIP1 BOLA2 BUB3 BYSL CAB39 CACYBP CAD
CALM1 CALR CAPN1 CAPNS1 CAPRIN1 CAPZB CASK CASP3 CASP8 CASP9 CBL CBX3 CCAR1 CCT2 CCT3 CCT4 CCT6A CCT7 CCT8 CD2AP CDC23 CDC42 CDC42BPB CDC42BPG CDC42SE2
CDIPT CDK1 CDK11A CDK5 CFL1 CHCHD3 CHD4 CHEK1 CHMP2A CHMP4B CHMP6 CHP1 CIB1 CIRBP CISD2 CKAP5 CLASP2 CLCN7 CLIC1 CLN5 CLPB CLTA CLTB CLTC CLTCL1
CNBP CNOT1 COASY COG3 COG4 COG5 COPB1 COPB2 COPE COPZ1 CORO1C CPLX1 CPSF7 CRKL CSE1L CSNK1A1 CSNK1D CSNK2A2 CSNK2B CTSA CTSD CTSH CUX1 CYCS DARS1
DAZAP1 DBN1 DCTN2 DDOST DDX1 DDX17 DDX18 DDX21 DDX39B DDX3X DDX42 DDX5 DDX6 DECR1 DGKQ DHX16 DHX30 DIAPH1 DIMT1 DNAJC7 DNM1L DNM2 DNMT1 DOCK1 DOCK5
DOP1B DRG1 DTNBP1 DUSP3 DYNC1H1 DYNC1I2 DYNC1LI1 DYNC1LI2 DYNLL1 DYNLRB1 EBNA1BP2 ECSIT EDC4 EEF1B2 EEF1D EEF1E1 EEF2 EFTUD2 EGFR EHD1 EHD4 EIF2S1 EIF3A EIF3B EIF3C
EIF3D EIF3E EIF3I EIF3K EIF3L EIF4A1 EIF4A3 EIF4E EIF4G1 EIF4G2 EIF4H EIF6 ELAVL1 ELMO3 EMD ENO1 EPB41L2 EPB41L5 EPHB2 EPN1 EPRS1 EPS15 EPS15L1 ERBB3 ERBIN
ERGIC1 ERGIC2 ERLIN1 ERLIN2 ESD ESYT1 ETF1 EXOC1 EXOC2 EXOC3 EXOC4 EXOC5 EXOC6 EXOC7 EXOC8 EXPH5 FARSB FASN FBL FBXO25 FERMT1 FERMT3 FGD3 FGD4 FIG4
FKBP4 FLII FLNA FLNC FLOT1 FNBP1L FSCN1 FUBP1 FUBP3 FUS G3BP1 GADD45GIP1 GALC GALK1 GANAB GAPDH GAPVD1 GART GBA1 GBF1 GCN1 GDI2 GLRX3 GM2A GMPS
GNA11 GNAI3 GNAQ GNB1L GOLGA7 GOLIM4 GOLPH3 GOLPH3L GOLT1B GOPC GOSR1 GOSR2 GP1BB GPRC5A GRB2 GRTP1 GSK3B GSTK1 GSTP1 GTF2B GTPBP1 H1-10 H1-4 H1-5 H2BC13
H3-4 H4C6 HADHA HAUS1 HAUS3 HAX1 HBA2 HBE1 HBG1 HBG2 HBZ HEATR1 HGS HIP1R HK2 HLA-B HMGA1 HMGB1 HMGB2 HNRNPA0 HNRNPA1 HNRNPA2B1 HNRNPA3 HNRNPAB HNRNPC
HNRNPD HNRNPDL HNRNPF HNRNPH1 HNRNPH3 HNRNPK HNRNPL HNRNPM HNRNPR HNRNPU HOOK1 HOOK2 HP1BP3 HSD17B10 HSP90AA1 HSP90AB1 HSPA1B HSPA5 HSPA8 HSPA9 HSPB1 HSPD1 HSPE1 HTT IARS1
IFT57 IGF2BP1 IGF2BP2 IGF2R IGHG1 ILF2 ILF3 ILK IMMT INPPL1 IPO5 IPO7 IQGAP1 IRF9 IST1 ITGA4 ITGA5 ITGB1 ITGB3BP ITPK1 ITSN1 ITSN2 JAK1 KHDRBS1 KHSRP
KIDINS220 KIF11 KIF2C KIF5B KLC1 KLC2 KLC4 KNTC1 KPNA2 KRT1 KRT10 KRT16 KRT18 KRT19 KRT2 KRT6A KRT8 LAMP1 LAMP2 LAMTOR3 LANCL1 LARP1 LARS1 LDHA LDHB
LEMD3 LGALS1 LIN7C LMNA LMNB1 LONP1 LRBA LRPPRC LRRC59 LSG1 LSM3 LYN LYPLA1 MACF1 MACROD1 MACROH2A1 MAD2L1 MAP1S MAP2K2 MAP2K3 MAP2K4 MAP4 MAPK1 MAPK13 MAPK14
MAPK3 MAPK6 MAPK8 MAPKAPK2 MARS1 MATR3 MBNL1 MCM2 MCM3 MCM5 MCM6 MCM7 MDH2 MDN1 MEMO1 MIF MOB1B MON2 MOSPD2 MRPL19 MRPS23 MRTO4 MSN MTHFD1 MTOR
MTREX MVB12A MVP MYBBP1A MYH10 MYH9 MYL4 MYL6 MYO18A MYO6 MYOF NAA15 NAA38 NAAA NACA NAGLU NAPA NAPG NAT10 NCAPG NCSTN NDUFA2 NDUFS1 NDUFS3 NECAP1
NEDD1 NEK6 NEK9 NEU1 NF1 NF2 NIBAN2 NKIRAS2 NONO NOP56 NPM1 NQO1 NRAS NSF NSUN2 NTPCR NUCLEOLIN NUDC NUDT21 NUP155 NUP188 NUP205 NUP210 NUP214 NUP93
OSBP OSBPL11 OSBPL3 OSBPL8 OXSR1 PABPC1 PABPC4 PACSIN2 PAFAH1B3 PAICS PARP1 PCBP1 PCBP2 PCM1 PCMT1 PCTP PCYOX1 PDCD10 PDCD4 PDCD6IP PDHA1 PDS5A PDS5B PDZD8 PES1
PFDN1 PFDN2 PFKP PFN1 PGAM5 PHB2 PHF5A PHGDH PHLDA2 PHLDA3 PI4KA PICALM PICK1 PIK3R1 PIK3R2 PIK3R4 PIN1 PITPNA PITPNM1 PKM PLA2G4A PLEC PLEK2 PLEKHA1 PLEKHF2
PLIN3 PMF1 PMVK PNP PPA1 PPIA PPID PPIH PPIL1 PPM1B PPP1CA PPP1CB PPP1CC PPP2R1A PPP2R1B PPP2R2A PPT1 PRDX2 PRDX3 PRDX6 PRKAA1 PRKAB1 PRKAG1 PRKAR2A PRKDC
PRMT1 PRMT5 PRPF3 PRPF8 PRRC2C PSAP PSEN1 PSMA1 PSMA3 PSMA4 PSMA5 PSMA6 PSMA7 PSMB1 PSMB2 PSMB6 PSMC5 PSMC6 PSMD11 PSMD12 PSMD13 PSMD2 PSMD3 PSMD9 PSME3
PTBP1 PTGES3 PTK2 PTK2B PTP4A1 PTPN1 PTPN11 PTPN23 PTPN6 PTPN9 PUM1 PYCR1 QARS QKI RAB10 RAB13 RAB18 RAB1A RAB1B RAB20 RAB21 RAB25 RAB2A RAB35 RAB3GAP2
RAB43 RAB5A RAB5B RAB5C RAB7A RAB8A RAB9A RABL2A RAC1 RAC2 RACK1 RALA RALB RALY RAN RANBP1 RANGAP1 RAP1A RAP1B RAP1GDS1 RAP2B RARS1 RAVER1 RB1 RBM14
RBM3 RBM4 RBMX RBX1 RCC1 RCC2 REPS1 RFC4 RHEB RHOA RHOF RHOG RHOT1 RHOT2 RIC8A RIN1 RINT1 RMND1 ROCK1 RPA1 RPL10 RPL10A RPL11 RPL12 RPL13
RPL13A RPL14 RPL15 RPL17 RPL18 RPL18A RPL19 RPL21 RPL22 RPL23A RPL26 RPL27A RPL28 RPL3 RPL30 RPL31 RPL32 RPL35 RPL36 RPL38 RPL4 RPL5 RPL6 RPL7 RPL7A
RPL8 RPLP0 RPS10 RPS11 RPS13 RPS14 RPS15A RPS16 RPS18 RPS19 RPS2 RPS20 RPS21 RPS23 RPS24 RPS25 RPS26 RPS27 RPS28 RPS3 RPS3A RPS4X RPS5 RPS6 RPS6KA1
RPS6KA3 RPS6KA4 RPS6KA5 RPS7 RPS8 RPS9 RPSA RRAS RRAS2 RSL1D1 RSU1 RUFY1 RUVBL2 S100A7 S100A8 SACM1L SAR1B SARS1 SART3 SCAMP1 SCAMP2 SCAMP3 SCAMP4 SCAP SCARB2
SCFD2 SCRIB SCYL1 SDCBP SDF4 SDHA SDHB SEC22B SEC24C SEC31A SEC61A1 SEC61B SEC61G SEL1L SELENBP1 SEPTIN10 SEPTIN11 SEPTIN2 SEPTIN7 SEPTIN8 SEPTIN9 SF1 SF3B3 SFPQ SFT2D2
SGK3 SH2D3A SH3BP1 SH3GL2 SH3GLB1 SH3GLB2 SHD SIGMAR1 SKP1 SLC25A5 SLC2A1 SLC30A9 SLIRP SMAD2 SMAD4 SMARCA4 SMARCA5 SMC1A SMC3 SMC4 SMCHD1 SNAP23 SNAP29 SNAPIN SND1
SNF8 SNRNP200 SNRNP70 SNRPA1 SNRPD1 SNRPD2 SNRPD3 SNRPF SNTB2 SNU13 SNX1 SNX12 SNX13 SNX14 SNX15 SNX17 SNX2 SNX27 SNX3 SNX4 SNX5 SNX6 SNX7 SNX8 SNX9
SPC25 SPTBN1 SRM SRP14 SRP9 SRSF1 SRSF6 SRSF9 SSRP1 STAM STARD7 STAT1 STAT3 STAT5A STAT5B STAT6 STEAP3 STK38 STK39 STMN1 STOM STOML2 STON2 STX12 STX17
STX18 STX3 STX4 STX5 STX7 STXBP2 STXBP3 SYK SYNCRIP SYNJ2BP TAGLN2 TAOK1 TAOK3 TAP1 TAP2 TARDBP TARS1 TBC1D1 TBC1D10B TBC1D15 TBC1D17 TBC1D4 TBC1D9B TCERG1 TCP1
TELO2 TFAM TFAP2A TFRC TGFBRAP1 TIA1 TIAL1 TJP2 TLN1 TM9SF1 TMED1 TMPO TNFAIP8 TNK1 TNPO1 TOMM34 TOP1 TOP2A TRAP1 TRAPPC3 TRAPPC4 TRAPPC5 TRIM28 TSC1 TSG101
TTC19 TTC9C TTI1 TTLL12 TUBB TUBB4B TUBB6 TUBGCP2 TXLNA TXN U2AF2 UBAP2L UBC UBE2M UBE2NL UBL5 UBR4 UCK2 UNC93B1 UPF1 URGCP USE1 USO1 USP9X UTP18
VAC14 VAMP3 VAMP8 VAPA VAPB VARS1 VASP VCAM1 VCL VCP VDAC1 VDAC2 VIM VPS11 VPS16 VPS18 VPS25 VPS26A VPS28 VPS29 VPS33A VPS33B VPS35 VPS36 VPS37B
VPS39 VPS45 VPS51 VPS52 VRK1 VTA1 WASH2P WASHC4 WASHC5 WDFY1 WDFY3 WDR36 WLS XPO1 XPO4 XPO5 XPO7 XPOT XRCC5 XRCC6 YARS1 YBX1 YES1 YIF1A YKT6
YTHDF2 YWHAB YWHAE YWHAG YWHAZ ZFPL1 ZW10 ZWILCH ZYX

Gene list: HIP1
huntingtin interacting protein 1. The product of this gene is a membrane-associated protein that functions in clathrin-mediated endocytosis and protein trafficking within the cell. The encoded protein binds to the huntingtin protein in the brain; this interaction is lost in Huntington's disease. Alternative splicing results in multiple transcript variants. [provided by RefSeq, Jul 2013] (NCBI Entrez Gene Database, 3092)
Link: http://www.ncbi.nlm.nih.gov/gene/3092
